Organism: Homo sapiens
Source: ChEA3 tissue library, lymphatic
Content: genes co-expressed with the factor in samples of this tissue

Co-expressed genes (300):
C12orf43, ZNF556, SAG, LRRC57, TCF23, AC073065.3, CFAP97D1, ZNF555, RASL10B, AC110926.4, LIN28A, RP11-286N22.8, SLC52A1, COL28A1, SYT5, MTFMT, IGHVII-30-43, ZNF557, RP11-503N18.5, CTC-539A10.7, ZNF283, RP11-229P13.2, RNFT2, HMGB1P39, LYRM7,
CREG2, PCDHB1, ZNF714, CFAP107, BNIP3P37, TERB1, RP11-382D8.5, RP11-339B9.1, RP11-566K19.12, DOC2A, MRPS17P1, MGC2752, HYPK, RP3-340H11.2, C2orf81, RP11-809N15.3, RP11-346I3.2, CRX, RP11-270M14.1, ACTG1P9, P2RX5-TAX1BP3, RHBG, FBXO48, HAP1, ZNF793,
ZNF567, DDX50P1, PMCHL1, TSLIG1, RP11-208P4.1, MTND2P12, FAM221A, RP5-961K14.2, TSPAN10, OPRD1, RBM22P2, RIPPLY3, RP11-820K3.2, LDHBP1, AC012454.4, CCDC122, LRRFIP1P1, TUBD1, DIRAS2, KCNA7, ZNF527, RPL21P135, AL354828.1, PCDHA9, TMEM236,
ZNF136, ATG10, ZNF90, BCL2L15, BSND, MOG, TMEM266, ZNF250, BCL2L14, AL353898.1, RP11-542E6.3, RP11-310N16.1, AC016712.1, RPS20P22, ZRANB3, CMB9-22P13.1, RP11-209M4.1, NANOG, CYP3A43, RP11-473P24.2, MPLKIP, HMGB1P21, SYCP3, NCMAP, MTND4P30,
SLC35E3, ABHD1, CYP20A1, RPS6P20, NOS1, RP11-691N7.6, RP11-331G2.6, CTC-661I16.2, ZBTB8B, TMEM52B, FBXO36, MMACHC, CNDP1, MKRN9P, NACA4P, RP5-859M6.1, ATP1B4, PARD6B, AC010886.2, RP11-77H9.1, ZNF8, ZNF791, MEIOC, ZNF665, TMEM192,
PSMD10P2, BEND2, CYP1A2, ZNF674, RP3-339A18.3, FRG2, SLC19A4P, CARM1LP, MED17, DNAJC17, RP11-344H11.5, RPL21P75, RP3-476K8.4, HSP90AB6P, ZFP82, KIF6, SEPTIN7P7, RPS15AP25, POU5F1B, NPM1P8, RP11-486A14.1, SPINK9, RP1-182O16.1, FSAF1, SLC28A2,
RPLP1P11, RP11-111M22.2, FSCN3, PTMAP2, C2orf80, H3-5, CYP4F8, SH2D3A, RPS7P15, ZC3H8, RILPL1, RP11-362F19.2, RP1-3E10.2, CACNG8, SEC14L6, RP11-1099M24.7, HNRNPKP3, IGHVII-44-3, PDE6A, FOXL2NB, ZNF490, ZNF430, KIN, RP11-586D19.1, CKS1BP5,
ZNF713, ZFP14, HMGB1P12, RP3-510O8.3, DEGS2, RPL10P1, RPS23P7, LRTOMT, COX18, CDHR4, DLEC1, RP11-543E8.2, PIN4P1, MTATP6P14, SLC29A4, TTC19, MRPL42, ZNF99, RP11-307A17.2, ZFP30, ENSAP1, CACNG2, HMGB3P11, RPL34P3, ZNF483,
ADGRD2, ZNF234, RP1-102G20.2, TRIM72, BCL11A, RP11-359H3.1, RAD51C, B3GNT6, ZNF843, PCDHA10, RP13-93L13.2, AP000619.6, FCAR, HSPD1P8, PABPC3, RP5-1000K24.2, CTC-559E9.2, CHURC1-FNTB, RP1-34L19.1, RPL39L, RPL36A-HNRNPH2, PLA2G2C, UBXN2A, PCMTD1P2, NUCKS1P1,
AC005176.2, TCEA1P3, RP4-570O12.2, HERC2P8, PCDHGA8, RP5-837J1.1, HERC2P5, AC005281.1, FRRS1L, AC092638.2, AGBL4, AC074019.2, ZNF568, RP11-123M21.2, SLC9A4, NPFFR1, RPS2P45, XXBAC-BCX105G6.12, MS4A10, RP5-836E8.1, PPP5D1P, CTD-2542C24.2, ZNF396, RP3-417G15.1, PCDHGA6,
SLC60A2, RPS4XP20, GOLGA6L1, COPS7B, PDE11A, RP11-444B24.2, L2HGDH, RIOK3P1, PXMP4, GFRAL, GTF2IRD2, IHO1, PRR27, RP11-52I18.1, LRRD1, RP4-775C13.1, CNOT4, EFCAB5, TVP23A, CTC-260F20.3, ARMC10, DISP2, MIER1, STRN3, CNNM2,
RP11-753E22.2, CTD-2192J16.17, HNRNPA1P46, NME6, IZUMO1, RP11-864N7.2, BNIP3P28, ZKSCAN3, SLC25A21, HDIP1, YWHAQP5, C17orf75, WBP11P1, ACTBL2, CATSPERG, WDR83, ZNF554, RP13-926M18.1, SWSAP1, LENG1, RPL29P25, HSPD1P1, TRIM60, ST18, ZNF157

Transcription factor: ZNF570 (zinc finger protein 570)
